Relations of Homo sapiens ZNF695 in curated interaction databases, through Pathway Commons

ZNF695 interacts with ACTB (IntAct/BioGRID) [PMID 28514442, 33961781]; ACTC1 (BioGRID) [PMID 33961781]; BPIFA1 (BioGRID) [PMID 33961781]; CIT (BioGRID) [PMID 31586073]; DCAF10 (BioGRID) [PMID 33961781]; H2BC21 (IntAct/BioGRID) [PMID 30021884]; HECTD1 (IntAct/BioGRID) [PMID 28514442, 33961781]; MEOX2 (IntAct/BioGRID) [PMID 25416956]; PDLIM2 (IntAct/BioGRID) [PMID 32296183]; PIGR (BioGRID) [PMID 33961781]; PPIA (BioGRID) [PMID 33961781]; PPIB (BioGRID) [PMID 33961781]; QRICH1 (BioGRID) [PMID 33961781]; RTCA (BioGRID) [PMID 33961781]; SAV1 (IntAct/BioGRID) [PMID 28514442, 33961781]; STK3 (IntAct/BioGRID) [PMID 28514442, 33961781]; STK4 (IntAct/BioGRID) [PMID 28514442, 33961781]; TRIM24 (IntAct/BioGRID) [PMID 28514442, 33961781]; TRIM28 (IntAct/BioGRID) [PMID 28514442, 33961781]; TUBA1A (IntAct/BioGRID) [PMID 28514442]; TUBB3 (IntAct/BioGRID) [PMID 28514442]; ZG16B (BioGRID) [PMID 33961781]; ZNF195 (BioGRID) [PMID 33961781]; ZYG11A (IntAct/BioGRID) [PMID 28514442, 33961781].